Organism: Homo sapiens
Source: GenCC gene-disease validity submissions

Genes (1):
- MORC2 (MORC family CW-type zinc finger 2): definitive (autosomal dominant, ClinGen) PMID:26497905 PMID:26659848; strong (autosomal dominant, Labcorp Genetics (formerly Invitae)) PMID:26497905 PMID:26659848; supportive (autosomal dominant, Orphanet) PMID:26497905; strong (autosomal dominant, PanelApp Australia) PMID:26497905 PMID:26659848

Disease: Charcot-Marie-Tooth disease axonal type 2Z
Identifier: MONDO:0014736
